Organism: Homo sapiens
Source: ChIP-Atlas target genes
Method: ChIP-seq peaks within 1 kb of the transcription start site, averaged over public experiments; at most 1,000 genes are listed

Genes ranked by mean peak score (96):
RAE1, LGR6, PASD1, CRYBB2, PAXBP1, ZMYM3, MTRNR2L8, SNX16, MDGA1, RGPD2, RGPD1, BAIAP2L2, MTRNR2L2, TMEM59, MAP3K8, BCL9, ELMOD1, KCNIP4, CMSS1, TYR, ELAVL2, MECOM, CPLX2, GPM6A, CSRNP2,
SPDYE14, SPDYE10, CSAG3, SOX5, HOXB13, TNRC6A, NAV3, SHOX2, PABPC5, PLA2G7, IGFL2, BRWD3, STX6, ELAPOR1, CFAP276, CST6, SLITRK3, RAPGEF2, SMIM10L1, PRH1-TAS2R14, CYP4F11, MAX, ZNF668, ZNF646, TSC2,
NTHL1, CCT5, ATPSCKMT, GALK2, ZNF462, CACNG2, CALM1, NPAS3, IGSF5, SPATA13, KRTAP9-6, PSMB8, SLC35F3, PRRT1, WT1, HMGA2, TMEM114, LIN7C, UBR2, TMSB4Y, TBPL2, GNAI2, YY1AP1, S100A10, SUPT5H,
ASH1L, CUTA, ZHX2, TBPL1, ATP6V0A2, XRCC5, BHLHE40, TMC5, SLC35A3, WDR41, SCD, POLR1F, ATP6V1E1, ZFYVE19, ZBTB49, LYAR, DNAJC17, PIK3AP1, NDUFB3, HYCC2, TMEM60

Factor: CSF1R (colony stimulating factor 1 receptor)
